Organism: Homo sapiens
Source: Enrichr library Rare Diseases AutoRIF ARCHS4 Predictions
Set type: genes associated with a disease
Resource: https://amp.pharm.mssm.edu/geneshot/

Genes (200):
ABCD1 ACSL1 ACTN1 ACVRL1 ADAM9 ANO6 ANXA11 APLP2 ARAP1 ARHGAP31 ARHGEF10L ARHGEF11 ARHGEF2 ATP13A3 ATRN B4GALT5 BCL3 BOK C1QC C1R C1S CD68 CD81 CD93 CDC42BPB
CDC50A CDH5 CEBPB CHMP4B CHPF2 CHST15 COL4A2 CRIM1 CTDSP1 CTSA CTSB CTSD CTSZ CYFIP1 DENND5A DOCK4 DRAM1 DYSF ECE1 EHBP1L1 EHD1 EHD4 EMILIN2 EMP1 ENG
EPAS1 FAM20C FCGRT FLII FNDC3B FOSL2 FURIN GAA GAK GASK1B GNAI2 GNS GRINA GRN GSN H6PD HDLBP HEXB HSPG2 ICAM1 IFNGR2 IGF2R IL13RA1 IL6ST INF2
ISY1-RAB43 ITGB1 JCAD KCTD12 KHNYN KIF13A KIF1C KLF9 LAMA4 LAMB2 LAMC1 LAMP1 LASP1 LHFPL2 LRP1 LRP10 LRRC32 MAN2B1 MAPKAPK2 MCAM METRNL MGAT1 MGAT4B MINK1 MMP14
MOB3C MVP MYH9 MYO1C MYO9B NACC2 NAGLU NDST1 NFE2L1 NIBAN2 NID1 NINJ1 NOTCH2 NUCB1 OGFR OGFRL1 PACSIN2 PALM2AKAP2 PDGFB PECAM1 PFKFB3 PHC2 PICALM PLAUR PLEKHM2
PLEKHO2 PLXND1 PNPLA6 PPARD PPP1R12C PSAP PTPRB PVR PXDC1 RAB35 RAB5C RAPGEF1 RGL1 RIPK1 RNF19B RRAS RRBP1 RXRA SASH1 SBNO2 SDF4 SEC61A1 SELENOP SIRPA SKI
SLC12A4 SLC15A3 SLCO2B1 SNX33 SNX9 SPHK1 SPSB1 SPTBN1 SQOR SQSTM1 SRC STAB1 STAT3 STK40 STOM TACC1 TAOK2 TBC1D2B TFE3 TGFBR2 TGOLN2 TICAM1 TIMP2 TJP2 TLN1
TMBIM1 TMEM127 TMEM63B TNFAIP2 TNFRSF1A TNIP1 TNS1 TNS2 TNS3 TOM1 TPCN1 TPM4 TRIM25 TRIP10 TRIP12 TTYH3 USP12 VASP WDR1 WDR81 ZC3H12A ZDHHC5 ZNF710 ZSWIM8 ZYX

Set: Cerebral cavernous malformation
